# skeletal muscle acetylcholine-gated channel clustering

Organism: Homo sapiens
Source: miEAA, miRPathDB GO Biological process mature

microRNAs (1):
- hsa-miR-200b-3p
